Transcription factor: CHCHD3 (coiled-coil-helix-coiled-coil-helix domain containing 3)
Species: Homo sapiens
Database: ChEA3 tissue library, liver
Content: genes co-expressed with the factor in samples of this tissue

Co-expressed genes (300):
SLBP RFC2 RAN DCUN1D5 CCT2 RAE1 TAF9 RUVBL1 COPS3 RTRAF PSMD8 NIPA2 ARPC1A YEATS4 UBE2T PPIA CIAPIN1 PSMA1 ATP5PB BUD31 UTP18 RFC4 ENOPH1 H2AZ1 ISY1
GTF2H1 MAD2L1 TIMMDC1 ATP6V1H DUSP12 CENPH CHCHD4 TUBG1 DRG1 NARS1 CYCS GGCT CCNB2 MELK ACTL6A MRPL10 KPNA2 CCT6A MFF NABP2 DBF4 RNF34 IMMT RTN4IP1 BRIX1
MTX2 C1QBP MRM2 POLE3 FARSB SNRNP40 SF3B6 PFDN1 RHNO1 MTFR2 SRI COA1 PBK VAPA CCNB1 ILF2 NOA1 PSMG3 PPIH AIMP2 TSEN15 KNSTRN PRELID3B KATNA1 LRR1
AURKA CDKN3 SSBP1 CD58 NIPSNAP2 RAD1 BIRC5 CKS2 BORA BTG3 NUP37 ATP5F1B EXOSC1 HAUS1 DTYMK KARS1 RHEB DSCC1 TTC1 PDSS1 EXOSC7 MFAP1 VDAC2 GINS2 CDCA8
MIS18A TOMM5 LCMT1 BRAP ATG3 RFC3 SARS1 ORC5 EIF3I CSTF2 HYLS1 CDK1 METTL5 CDC45 BTF3 SUV39H2 PPP2CA TIPIN ALKBH4 DYNC1LI1 ATP6V1D AKIP1 PIGW TP53RK SNRPD1
MRPS7 ARMC10 PNO1 GMPS NACA CCDC51 CPSF3 EIF2B1 CENPL LSM4 HAT1 SKA3 ATP5MF NUP93 CHAC2 DBR1 UBE2S NELFE CENPQ AAGAB MRPS27 PCLAF EIF2S2 RAD51 MRPL3
RPL15 MTBP ABCF2 BLVRA EXOSC3 THOC3 SARNP SAE1 CDK4 AUNIP ATP5F1A JPT1 RPLP0 FEN1 EMC8 TMEM69 PARPBP NDC80 PDZD11 EEF1E1 EIF3M DCAF13 GINS1 TIMM22 EIF3D
TALDO1 PSMC2 RNPS1 PTTG1 FANCF CENPM ECD TOMM22 RACGAP1 PTPMT1 VRK1 SAAL1 UBA2 APOO CLTA RRM2 ZWINT POLR1F CACYBP SGO2 TSG101 TSN CCT8 NAA35 POLR3K
WDR76 TYMS RFC5 NUDCD1 STRAP CDCA7L PPP1CA CHEK1 ZNF584 SLC48A1 KIF2C MED20 PGAM1 TK1 THG1L CCT4 NEK2 RPL7 NCAPH VDAC1 POC1A LIN9 UTP11 TCEA1 PSMG2
TPGS2 SNW1 INTS9 DPM1 CENPK XTBD1 RPP25 RRM1 GTF2F2 TTC9C METTL2A ALKBH3 PA2G4 CWC27 GARS1 POLA2 PLGRKT RTCA CLIC1 NDC1 ISCA2 DCTPP1 VBP1 ZWILCH COMMD9
ECT2 BUB3 ASF1B DNTTIP1 IMPDH2 CENPW SNAPIN ERI1 MED10 ZSCAN16 RPP30 MDH1 TXNDC9 RSL24D1 HMMR PTGES3 RFT1 PWP1 PSMC4 DCTN2 NETO2 CHCHD2 SEC22C HCCS EIF4A3
FIBP GINS3 TMEM11 RUVBL2 TMEM106C KRT10 ATRAID VTA1 TSNAX MND1 UBE2E3 PSMD9 DEPDC1 NEIL3 RBM45 CSTF1 RPL5 MAD2L2 MZT1 CENPS XRCC6 KLHL12 SFR1 GGPS1 STOML2
